Organism: Xenopus tropicalis
Source: Alliance of Genome Resources disease annotations
Evidence codes: IEA electronic annotation

Associated genes (2):
- kars1 (lysyl-tRNA synthetase 1): implicated via orthology, IEA based on KRS1 (Sce)
- myf5 (myogenic factor 5): implicated via orthology, IEA based on MYF5 (Hsa)

Further genes annotated to more specific terms (52):
zc4h2, myh2, myh7l, slc25a5, ogg1, LOC100495212, tubb3, dguok, col25a1.2, LOC100493121, LOC101730386, myh4l, myh13, rrm1, tubb, LOC100495065, ryr1, tfam, tubb6, tubb2b, XB22062350, piezo1, polg, LOC100495968, LOC100485637,
LOC100495802, kif21a, myh7b, myh3, myh8, ackr3, mapt, tk2, top3a, slc25a4, sall4, rrm2b, rnaseh1, mgme1, myh15, piezo2, sod1, map2k6, myh4, tubb1, twnk, phox2a, tubb4a, tardbp, tubb4b,
LOC116410962, polg2

Disease: ophthalmoplegia
Paralysis of one or more of the ocular muscles due to disorders of the eye muscles, neuromuscular junction, supporting soft tissue, tendons, or innervation to the muscles.
Identifier: DOID:539
Synonyms: External Ophthalmoplegia; external ophthalmoplegias; extraocular muscle paralysis; eye movement paralysis; Internal Ophthalmoplegia; Internal Ophthalmoplegias
Parent terms: is a ocular motility disease; is a Paralysis
Child terms with annotated genes: Wieacker-Wolff syndrome (1); mitochondrial DNA depletion syndrome 11 (2); congenital fibrosis of the extraocular muscles (11); congenital myopathy 6 (16); congenital myopathy 1B (1); sensory ataxic neuropathy, dysarthria, and ophthalmoparesis (1); IVIC syndrome (1); distal arthrogryposis type 5 (2); chronic progressive external ophthalmoplegia (12); progressive supranuclear palsy (6)
